# common variable immunodeficiency 8

Organism: Homo sapiens
Source: Alliance of Genome Resources disease annotations
Evidence codes: IAGP association of genotype and phenotype

A common variable immunodeficiency that has material basis in homozygous mutation in the LRBA gene on chromosome 4q31.

Associated genes (1):
- LRBA (LPS responsive beige-like anchor protein): implicated, IAGP

Identifier: DOID:0081151
Synonyms: COMBINED IMMUNODEFICIENCY DUE TO LRBA DEFICIENCY; common variable immunodeficiency-8 (CVID8) with autoimmunity; Common Variable Immunodeficiency 8, with Autoimmunity; CVID8; LRBA DEFICIENCY; LRBA-RELATED CONDITION
Parent terms: is a autosomal recessive disease; is a common variable immunodeficiency
